activin binding
Drosophila melanogaster, Gene Ontology annotations

Binding to activin, a dimer of inhibin-beta subunits.

Identifier: GO:0048185
Parent terms: is a protein-containing complex binding
Aspect: molecular function
Evidence codes: IBA biological aspect of ancestor; IDA direct assay; IGI genetic interaction; IPI physical interaction

Genes annotated directly (4):
- babo (baboon): enables, IPI with myo PMID:16098524; IBA
- Fs (Follistatin): enables, IPI with Actbeta PMID:18077144
- put (punt): enables, IDA PMID:16098524; IGI with dpp PMID:7697719; IDA PMID:8289834; IDA PMID:8415726
- tkv (thickveins): enables, IBA
